# IKZF2 (IKAROS family zinc finger 2)

Organism: Homo sapiens
Source: ChEA3 tissue library, breast
Content: genes co-expressed with the factor in samples of this tissue

Co-expressed genes (300):
DMXL1, DNAJB14, VPS13C, LTN1, LRBA, BIRC6, XRN1, DOP1A, MAP3K2, RANBP2, ATR, ZNF91, USP25, TRAPPC8, KLHL28, DMXL2, DENND4C, SNX13, SF3B1, MAP4K3, SETX, ACAP2, ARHGAP12, PIKFYVE, PTPN4,
ZNF148, HECTD1, EPS15, CMTR2, BLTP1, MARCHF7, ZNF644, ZNF12, CEP350, ERCC6L2, ZNF654, TOGARAM1, ZNF107, MIB1, ZNF451, AFTPH, ATP6V1A, ZNF460, HAPSTR1, PTBP3, RALGPS2, AKAP11, SMCHD1, AC092881.1, SPAST,
STRN, SMAD5, ZBTB1, FRYL, LNPEP, ZBED6, ATG2B, TENT2, AQR, ZBTB41, SP3, ZBTB37, RLF, CREB1, INO80D, USP34, MIOS, PPP4R3B, ATAD2B, ASCC3, RELCH, CEP192, TRIP12, HEATR5B, COG5,
ZNF518A, ZNF33B, DDX6, UBR3, STAM2, MCM9, RBAK, EFR3A, OMA1, BRWD1, ZNF845, MBOAT2, SCAF11, CAND1, MOB1A, GAPVD1, LY75-CD302, PHACTR2, USP15, DCUN1D1, CCNT2, PATJ, SPICE1, ALMS1, SLC35F5,
MATR3, ARFGEF1, FCHO2, NRIP1, GTF3C3, EXOC4, PDS5B, ZNF564, ZNF184, ARAP2, SACK1B, SMG1P4, RBM12B, MAP3K5, ZFYVE16, RMP64, VPS13B, TBL1XR1, OXR1, DPP8, SMG1, RLIM, ZNF33A, PIBF1, SOS2,
PHF3, RALGAPA1, SP4, SLC44A1, SAMD9, DENND4A, HERC1, THADA, ARID2, FBXO38, HELZ, BCLAF1, SPG11, VPS13A, IBTK, CEPT1, ZNF484, WASHC4, PDIK1L, VPS13D, SPOPL, SAMD12, DYRK1A, GPBP1, PMS1,
SENP6, IDH1, SNX14, MGA, WAPL, GLCCI1, SLC38A1, TRPM7, FNIP1, RC3H2, ZBTB6, ZMYM2, CTDSPL2, FHIP2A, RANBP17, ZNF510, DNAJC13, STX19, RBM27, MON2, ARL5A, TASOR, RICTOR, STX17, OSBPL8,
EXOC1, CDK13, USP37, FEM1B, SMG1P3, GALNT4, FANCM, ETAA1, SOCS4, RIF1, ZC3H11A, LMBRD2, MED13, SLC38A2, ZNF267, ANKIB1, FAM199X, UBA5, VCPIP1, EPHA6, SYNJ2BP, ATXN1, RASA2, UBE3A, SKIC3,
CSNK1A1, SMG1P1, AFF4, UBR1, CSNK1G3, PPP1CB, ATP8B1, SLC30A9, ZBTB24, CCSER1, TIGD2, IGKV1OR-3, SMG1P6, ATP11B, MACC1, PLCG2, CYRIB, ZBTB11, DGKH, RIMBP3C, STXBP5, ZNF614, ZNF624, AP5M1, TBC1D5,
GEN1, MORC3, ELK4, UBR2, POT1, AC069063.2, NCKAP1, ARHGAP5, KDM6A, TAS2R13, PHC3, XIAP, ZDHHC20, SCAF8, NIPA1, ICE1, ZNF14, PDS5A, BRAF, PPP1R2, MKLN1, PSCA, ZDHHC21, AP1G1, ZBTB33,
KIAA0232, UBR5, GAN, G2E3, CARMIL1, ZNF277, LMBR1, WDR5B, PGGT1B, CHD6, ZFX, PANK3, EDEM3, INPP4B, DICER1, ALG10B, PIK3C2A, RP11-10L12.2, HOOK1, NAPEPLD, SH3YL1, BTLA, FBXL4, CACUL1, ZZZ3,
TAS2R64P, ZNF525, ADAMTS19, MBNL3, OTULIN, MED23, DENND1B, LRRC1, TAOK1, PRR14L, SLC16A7, RP3-382I10.7, GRAMD1C, PEX13, RNF139, HNRNPLL, CEP120, USP3, SMG1P2, FAM13B, CNOT8, ZNF254, UBE4A, EPB41L5, ZFP62
